Organism: Caenorhabditis elegans
Source: Alliance of Genome Resources curated wild-type expression

Genes expressed here (10):
- glt-1 (Excitatory amino acid transporter): (Nematoda Life Stage, in situ reporter) PMID:31015396
- hlh-17 (Helix-loop-helix protein 17): (Nematoda Life Stage, in situ reporter) PMID:18508862; (Nematoda Life Stage, in situ reporter) PMID:16014321
- inx-11 (Innexin;Innexin-11): (Nematoda Life Stage, in situ reporter) PMID:19621339
- inx-13 (Innexin): (Nematoda Life Stage, in situ reporter) PMID:19621339
- inx-3 (Innexin-3): (Nematoda Life Stage, in situ reporter) PMID:19621339
- inx-5 (Innexin-5): (Nematoda Life Stage, in situ reporter) PMID:19621339
- nas-11 (Zinc metalloproteinase nas-11): (Nematoda Life Stage, in situ reporter) PMID:20109220
- nhr-57 (Nuclear hormone receptor family member nhr-57): (Nematoda Life Stage, in situ reporter) PMID:10545240
- ptr-10 (SSD domain-containing protein): (Nematoda Life Stage, in situ reporter) PMID:18508862
- sng-1 (Synaptogyrin homolog 1): (Nematoda Life Stage, in situ reporter) PMID:21689733

Structure: CEPshDL
Cephalic sheath, sheet-like processes envelop meuropil of the ring and part of ventral ganglion
Identifier: WBbt:0004929
Parent terms: is a embryonic cell; is a cephalic sheath cell; part of anterior ganglion (post); part of cephalic sensillum dorsal left
